Organism: Homo sapiens
Source: Gene Ontology annotations
Aspect: biological process
Evidence codes: IBA biological aspect of ancestor; IDA direct assay; IEA electronic annotation; ISS sequence or structural similarity; NAS non-traceable author statement

Genes annotated directly (13):
- FLNA (filamin A): involved in, NAS PMID:16293600
- GP1BA (glycoprotein Ib platelet subunit alpha): involved in, NAS PMID:16293600; IEA
- GP1BB (glycoprotein Ib platelet subunit beta): involved in, NAS PMID:16293600; IEA
- GP5 (glycoprotein V platelet): involved in, NAS PMID:16293600
- GP9 (glycoprotein IX platelet): involved in, NAS PMID:16293600; IEA
- KIT (KIT proto-oncogene, receptor tyrosine kinase): involved in, ISS; IEA
- MED1 (mediator complex subunit 1): involved in, ISS; IEA
- MPIG6B: involved in, ISS; IBA
- PIP4K2A (phosphatidylinositol-5-phosphate 4-kinase type 2 alpha): involved in, IEA
- SH2B3 (SH2B adaptor protein 3): involved in, ISS (part of cellular response to chemokine); IEA
- THPO (thrombopoietin): involved in, IDA PMID:15337790
- VPS33B (VPS33B late endosome and lysosome associated): involved in, IEA
- ZNF385A (zinc finger protein 385A): involved in, ISS

Complexes and other annotated entities (1):
- Glycoprotein Ib-IX-V-Filamin-A complex: involved in, NAS PMID:16293600

GO term: megakaryocyte development
The process whose specific outcome is the progression of a megakaryocyte cell over time, from its formation to the mature structure. Megakaryocyte development does not include the steps involved in committing a cell to a megakaryocyte fate. A megakaryocyte is a giant cell 50 to 100 micron in diameter, with a greatly lobulated nucleus, found in the bone marrow.
Identifier: GO:0035855
Synonyms: megakaryocyte cell development
Parent terms: is a myeloid cell development; part of megakaryocyte differentiation
